Organism: Drosophila melanogaster
Source: Gene Ontology annotations
Aspect: molecular function
Evidence codes: IBA biological aspect of ancestor; ISS sequence or structural similarity

Genes annotated directly (3):
- Atg14 (Autophagy-related 14): enables, IBA
- CG6005 (uncharacterized protein): enables, IBA
- Pi3K21B (Pi3K21B): enables, ISS PMID:9169420; ISS PMID:9255069

Further genes annotated to more specific terms (2):
Miga, Wdr81

GO term: phosphatidylinositol 3-kinase regulator activity
Modulates the activity of a phosphatidylinositol 3-kinase (PI3K). Regulatory subunits can link a PI3K catalytic subunit to upstream signaling events and help position the catalytic subunits close to their lipid substrates.
Identifier: GO:0035014
Synonyms: phosphoinositide 3-kinase regulator activity; PI3K regulator activity
Parent terms: is a kinase regulator activity
Child terms with annotated genes: phosphatidylinositol 3-kinase activator activity (1); phosphatidylinositol 3-kinase inhibitor activity (2)
